Pathway: adenosine nucleotides de novo biosynthesis
Species: Mus musculus
Database: MouseCyc, ConsensusPathDB

Genes (23):
- Adsl (adenylosuccinate lyase)
- Adss1 (adenylosuccinate synthase 1)
- Adss2 (adenylosuccinate synthase 2)
- Ak1 (adenylate kinase 1)
- Ak2 (adenylate kinase 2)
- Ak3 (adenylate kinase 3)
- Ak4 (adenylate kinase 4)
- Ak5 (adenylate kinase 5)
- Ak7 (adenylate kinase 7)
- Ak8 (adenylate kinase 8)
- ENSMUSG00000052293
- ENSMUSG00000078941
- Nme1 (NME/NM23 nucleoside diphosphate kinase 1)
- Nme2 (NME/NM23 nucleoside diphosphate kinase 2)
- Nme3 (NME/NM23 nucleoside diphosphate kinase 3)
- Nme4 (NME/NM23 nucleoside diphosphate kinase 4)
- Nme5 (NME/NM23 family member 5)
- Nme6 (NME/NM23 nucleoside diphosphate kinase 6)
- Nme7 (NME/NM23 family member 7)
- Rp2 (retinitis pigmentosa 2 homolog)
- Rrm1 (ribonucleotide reductase M1)
- Rrm2 (ribonucleotide reductase M2)
- Rrm2b (ribonucleotide reductase M2 B (TP53 inducible))
